S-formylglutathione hydrolase activity
Drosophila melanogaster, Gene Ontology annotations

Catalysis of the reaction: S-formylglutathione + H2O = formate + glutathione + H+.

Identifier: GO:0018738
Parent terms: is a thiolester hydrolase activity
Aspect: molecular function
Evidence codes: IBA biological aspect of ancestor; IEA electronic annotation

Genes annotated directly (1):
- CG4390 (uncharacterized protein): enables, IEA; IBA
